GO term: oligopeptide transport
Species: Xenopus tropicalis
Database: Gene Ontology annotations
Description: The directed movement of oligopeptides into, out of or within a cell, or between cells, by means of some agent such as a transporter or pore. Oligopeptides are molecules that contain a small number (2 to 20) of amino-acid residues connected by peptide linkages.
Identifier: GO:0006857
Parent terms: is a peptide transport; is a nitrogen compound transport
Child terms with annotated genes: oligopeptide transmembrane transport (14); dipeptide transport (3); tripeptide transport (2)
Aspect: biological process
Evidence codes: IEA electronic annotation

Genes annotated directly (3):
- slc15a1 (solute carrier family 15 (oligopeptide transporter), member 1): acts upstream of or within, IEA
- slc15a2 (solute carrier family 15 member 2): acts upstream of or within, IEA
- slc15a4 (solute carrier family 15 member 4): acts upstream of or within, IEA

Further genes annotated to more specific terms (11):
abcb5, LOC100485969, LOC100489744, LOC100494753, abcb8, abcb1, LOC100494740, abcc6, abcb11.2, abcc1, abcb10
